Gene set: lamb3
Organism: Homo sapiens
Source: Harmonizome dataset GeneRIF Biological Term Annotations
Set type: biological term
Association: gene-biological term associations from literature-supported statements describing functions of genes
Measurement: association by literature curation
laminin, beta 3. The product encoded by this gene is a laminin that belongs to a family of basement membrane proteins. This protein is a beta subunit laminin, which together with an alpha and a gamma subunit, forms laminin-5. Mutations in this gene cause epidermolysis bullosa junctional Herlitz type, and generalized atrophic benign epidermolysis bullosa, diseases that are characterized by blistering of the skin. Multiple alternatively spliced transcript variants that encode the same protein have been found for this gene. [provided by RefSeq, Jul 2008] (NCBI Entrez Gene Database, 3914)

Genes (7):
LAMC2, SPP1, LAMA3, LAMB3, MIR802, COL7A1, ITGB1
